Organism: Homo sapiens
Source: ChEA3, ARCHS4 co-expression library
Content: the 300 genes whose expression follows the factor's most closely across public RNA-seq samples

Co-expressed genes (300):
TTLL1, FAM221A, ZBTB8B, U2AF2, ZNF713, ZNF793, UPF1, CA5A, SZRD1, ISY1-RAB43, LRRC59, APH1A, ZBTB8A, TCF23, PRPF19, MOGS, RAB35, ZNF738, PPP6R1, NOP9, GANAB, FAM120A, ATXN7L3, EIF4G1, INPPL1,
HDGF, ZNF891, MINK1, BLTP2, IFT22, P4HB, PPP1R9B, ZNF506, FLII, ZNF556, WDR1, NPFFR1, HNRNPL, PKD1L2, HCAR1, ZNF665, MGAT4B, NELFB, SMG5, SDF4, CLUH, ZDHHC5, MORN3, TAOK2, PRKCSH,
CENPB, FAM227A, NUCB1, OLA1P3, CHMP4B, SUPT6H, KIR3DX1, RAB1B, TUBA1A, RNFT2, BAG6, MYH9, AKT1, ZNF674, PRRC2A, NFE2L1, CAPNS1, SEC61A1, TSLIG3C, NACC1, PCNX3, LINC02210, ZNF774, PCDHA4, SH3BP5L,
ZNF850, OR7D2, TLN1, ZNF431, TMEM266, TRAF7, TRIM73, ATP1A4, ZNF382, ZDHHC15, HDLBP, PAAF1, ZNF626, GNB2, GTF2IRD2, CCDC122, RAB5C, ARF3, GCN1, SMARCD2, ARHGDIA, HNRNPUL1, INTS1, MCF2L2, SLC4A2,
ANAPC2, DNAJC5, LASP1, MRPS17P1, HNRNPUL2-BSCL2, CATSPERG, IRAK1, PES1, AP4S1, ZNF716, TMEM259, EEF2, UBTF, NREP, ATP1A1, PRR19, RAD23B, ZNF8, CERS2, RPAIN, LRRC49, CFAP92, SART1, PBX2, EHBP1L1,
HIRA, ZNF785, ANKRD52, DRAXIN, CCDC90B, CHPF2, ACBD7, SLC39A7, ZNF598, SEPTIN9, HTN1, PTPA, EIF3B, PKM, RPS6KA4, ZBTB7B, SNRNP70, TRIM25, NMTRS-TGA3-1, IGHD1-1, IGHD1-14, IGHD1-20, IGHD1-26, IGHD1-7, IGHD1OR15-1A,
IGHD1OR15-1B, IGHD2-21, IGHD4-11, IGHD4-17, IGHD4-23, IGHD4-4, IGHD4OR15-4A, IGHD4OR15-4B, IGHD5-12, IGHD5-18, IGHD5-24, IGHD5-5, IGHD5OR15-5A, IGHD5OR15-5B, IGHD6-13, IGHD6-19, IGHD6-25, IGHD6-6, IGHD7-27, IGHVIII-22-2, TRBD1, TRDD1, TRDD2, TRDD3, TRIM60P10Y,
KDM5C, ELOCP4, MTND3P3, SND1, ZNF829, ACIN1, IGHD3OR15-3A, IGHD3OR15-3B, OGFR, ZNF273, TSPY21P, NOMO2, IZUMO2, ZNF320, ELOCP13, TRIM72, KRTAP5-14P, SDHAF4, USP5, PNPLA6, TMEM68, ACTN4, TLCD2, ERF, ZNF70,
ZNF554, CHRNA7, YWHAEP2, DNM2, TSPY16P, CCNB3P1, SBF1, KIF6, VARS1, NEURL4, ELF4, SEC16A, GLB1L3, IGHD2OR15-2A, IGHD2OR15-2B, HAP1, GALR1, PSPN, CMTR1, SCAF1, MAZ, MAS1, GEMIN6, YKT6, LAMP1,
ZNF99, ESRRA, PSMD3, TMEM105, ANXA11, MLLT11, MFN2, ZNF385C, ARFGAP1, ANXA6, ORC4, SSBP2, UBE2Q2P2, ELOCP9, LRRC57, TMSB15A, MTA2, CDY8P, PCDHB1, DAZAP1, ZNF568, CSNK1G2, DVL1, INF2, SPATA6L,
DZANK1, CALR, CIC, ZFP14, ASB3, MGAT4C, HERC2P8, XPNPEP3, HERC2P5, C5AR2, PLEKHM2, NUGGC, FZD3, SCRIB, GTF2IP7, PPP5D1P, PDZD7, FBXO48, ZNF605, USP19, PDE4C, MTND3P20, CORO1B, TPD52L2, ZNF383,
BCAS4, FAM161A, FBRS, CANT1, PLXNB2, ADGRD2, SOX11, KCTD19, MTND4P30, UBE2Z, P2RX5-TAX1BP3, PLEKHD1, SBNO2, PKN1, SLC9A4, ATAD3A, GPR137C, MSN, SP1, PDCD6IPP2, NANOG, GRINA, MOGAT3, ARHGEF2, PIEZO1

Transcription factor: ZNF677 (zinc finger protein 677)
